# transforming growth factor beta ligand-receptor complex

Organism: Homo sapiens
Source: Gene Ontology annotations
Aspect: cellular component
Evidence codes: IDA direct assay; IPI physical interaction

A protein complex that is formed by the association of a TGF-beta dimeric ligand with 2 molecules of each receptor molecule, TGF-beta type I receptor and TGF-beta type II receptor. The receptor molecules may form homo- or heterodimers but only once bound by the ligand.

Genes annotated directly (5):
- TGFBR2 (transforming growth factor beta receptor 2): part of, IPI PMID:18243111; IPI PMID:20207738
- TGFBR1 (transforming growth factor beta receptor 1): part of, IPI PMID:18243111; IPI PMID:20207738
- TGFB3 (transforming growth factor beta 3): part of, IPI PMID:18243111
- PSG9 (pregnancy specific beta-1-glycoprotein 9): part of, IDA PMID:27389696
- TGFB1 (transforming growth factor beta 1): part of, IPI PMID:20207738

Identifier: GO:0070021
Synonyms: TGF-beta ligand-receptor complex; TGFb ligand-receptor complex; TGFbeta ligand-receptor complex
Parent terms: is a plasma membrane signaling receptor complex; is a serine/threonine protein kinase complex
